# RALGAPA1

Organism: Homo sapiens
Source: miEAA, NPInter mature

microRNAs (46):
hsa-miR-1202 hsa-miR-1208 hsa-miR-1253 hsa-miR-1257 hsa-miR-126-3p hsa-miR-1272 hsa-miR-1282 hsa-miR-129-5p hsa-miR-1322 hsa-miR-141-3p hsa-miR-16-1-3p hsa-miR-16-2-3p hsa-miR-186-3p hsa-miR-195-3p hsa-miR-2054 hsa-miR-221-3p hsa-miR-222-3p hsa-miR-223-3p hsa-miR-302c-3p hsa-miR-3145-3p hsa-miR-3149 hsa-miR-3161 hsa-miR-3171 hsa-miR-32-3p hsa-miR-33a-3p
hsa-miR-361-3p hsa-miR-374a-3p hsa-miR-374b-3p hsa-miR-383-5p hsa-miR-4286 hsa-miR-466 hsa-miR-508-3p hsa-miR-509-3p hsa-miR-520d-3p hsa-miR-524-3p hsa-miR-548d-3p hsa-miR-575 hsa-miR-578 hsa-miR-590-3p hsa-miR-591 hsa-miR-605-5p hsa-miR-624-3p hsa-miR-643 hsa-miR-656-3p hsa-miR-770-5p hsa-miR-944
